Phenotype: abnormal mitochondrial inner membrane morphology
Species: Mus musculus
Database: Mouse Genome Informatics, Mammalian Phenotype annotations of single-gene genotypes
Description: any structural anomaly of the inner, i.e. lumen-facing, lipid bilayer of the mitochondrial envelope, which is highly folded to form cristae
Identifier: MP:0011634
Synonyms: abnormal inner mitochondrial membrane morphology
Parent terms: is a abnormal mitochondrial morphology
Child terms with annotated genes: abnormal mitochondrial crista morphology (68)

Genes whose perturbation gives this phenotype (3):
- Htra2 (HtrA serine peptidase 2): Htra2<tm1.2Hohj>/Htra2<tm1.2Hohj> PMID:25531304
- Mto1 (mitochondrial tRNA translation optimization 1): Mto1<Gt(G019A03)Wrst>/Mto1<Gt(G019A03)Wrst> PMID:25506927
- Slc25a48 (solute carrier family 25, member 48): Slc25a48<em1(IMPC)J>/Slc25a48<em1(IMPC)J> PMID:39111307

Further genes annotated to more specific terms (66):
Abcg2 Acad8 Adgrg6 Afg3l2 Ak2 Atpaf1 Bcs1l Bmi1 Cd44 Cdk5rap1 Chchd10 Chchd2 Chdh Cisd2 Clpp Dguok Dnajc11 Dnm2 Fbxo24 Gfer Gt(ROSA)26Sor Hacd2 Hat1 Hgsnat Hoxa11os
Hprt1 Hspd1 Immt Lrrk2 Mpv17 Mrpl22 Mrpl3 Mrpl44 Mrps18c Mrps22 Mss51 mt-Tl1 Muc2 Ndufa13 Ndufs4 Noa1 Npc1 Opa1 Parl Pex1 Pex13 Pgam5 Pla2g6 Polg2 Prss55
Ptcd1 Pten Rangrf Rnaseh1 Slc8a1 Sod1 Tfam Tk2 Tmem70 Tmprss12 Tulp2 Tyk2 Ubiad1 Vcp Wdr81 Zfp516
